chloroplastic endopeptidase Clp complex
Arabidopsis thaliana, Gene Ontology annotations

A Clp endopeptidase complex located in the chloroplast.

Identifier: GO:0009840
Parent terms: is a endopeptidase Clp complex; part of chloroplast stroma
Aspect: cellular component
Evidence codes: IDA direct assay; IEA electronic annotation; IMP mutant phenotype

Genes annotated directly (9):
- AT2G03390 (uvrB/uvrC motif-containing protein): part of, IMP PMID:26419670
- CLP2 (CLP protease proteolytic subunit 2): part of, IDA PMID:11278690
- clpP (ATP-dependent Clp protease proteolytic subunit): part of, IDA PMID:11278690; IEA
- CLPP3 (CLP protease proteolytic subunit 3): part of, IDA PMID:11278690; IEA
- CLPP4 (CLP protease P4): part of, IDA PMID:11278690; IEA
- CLPP5 (nuclear encoded CLP protease 5): part of, IDA PMID:11278690; IEA
- CLPP6 (CLP protease proteolytic subunit 6): part of, IDA PMID:11278690; IEA
- CLPR1 (CLP protease proteolytic subunit 1): part of, IDA PMID:11278690
- NCLPP7 (nuclear-encoded CLP protease P7): part of, IDA PMID:11278690; IEA
